GO term: positive regulation of T cell proliferation
Species: Bos taurus
Database: Gene Ontology annotations
Description: Any process that activates or increases the rate or extent of T cell proliferation.
Identifier: GO:0042102
Synonyms: positive regulation of T lymphocyte proliferation; positive regulation of T-lymphocyte proliferation; up regulation of T cell proliferation; up-regulation of T cell proliferation; upregulation of T cell proliferation
Parent terms: is a regulation of T cell proliferation; is a positive regulation of lymphocyte proliferation; is a positive regulation of T cell activation
Regulates: positively regulates T cell proliferation
Child terms with annotated genes: positive regulation of immature T cell proliferation (4); positive regulation of activated T cell proliferation (18); positive regulation of alpha-beta T cell proliferation (5)
Aspect: biological process
Evidence codes: IBA biological aspect of ancestor; IEA electronic annotation; ISS sequence or structural similarity

Genes annotated directly (7):
- ANXA1 (annexin A1): involved in, IEA; ISS
- CD28 (CD28 molecule): involved in, IEA; ISS; IBA
- IL15 (interleukin 15): involved in, IBA
- IL23A (interleukin 23 subunit alpha): involved in, IBA; IEA
- LEP (leptin): involved in, IEA; ISS
- TNFRSF13C (TNF receptor superfamily member 13C): involved in, IBA
- TNFSF4 (TNF superfamily member 4): involved in, IBA

Genes annotated directly: involved in, IEA (17):
CD276, IL1B, CD3E, CCDC88B, NCKAP1L, JAK2, BOLA-DMB, CCL5, TRAF6, IL6ST, PTPRC, IL6, CD6, TFRC, IL21, TYK2, IL12B

Genes annotated directly: involved in, ISS (4):
- AIF1 (allograft inflammatory factor 1)
- CD40LG (CD40 ligand)
- IL4 (interleukin 4)
- ZP3 (zona pellucida glycoprotein 3)

Further genes annotated to more specific terms (22):
- AGER (advanced glycosylation end-product specific receptor)
- BMI1 (BMI1 proto-oncogene, polycomb ring finger)
- CD81 (CD81 molecule)
- FADD (Fas associated via death domain)
- HHLA2 (HHLA2 member of B7 family)
- ICOSLG (inducible T cell costimulator ligand)
- IGF1 (insulin like growth factor 1)
- IGF2 (insulin like growth factor 2)
- IGFBP2 (insulin like growth factor binding protein 2)
- IL12A (interleukin 12A)
- IL12RB1 (interleukin 12 receptor subunit beta 1)
- IL1A (interleukin 1 alpha)
- IL2RA (interleukin 2 receptor subunit alpha)
- PPP3CA (protein phosphatase 3 catalytic subunit alpha)
- PTPN22 (protein tyrosine phosphatase non-receptor type 22)
- PYCARD (PYD and CARD domain containing)
- RASAL3 (RAS protein activator like 3)
- SHH (sonic hedgehog signaling molecule)
- STAT5A (signal transducer and activator of transcription 5A)
- STAT5B (signal transducer and activator of transcription 5B)
- TMIGD2 (transmembrane and immunoglobulin domain containing 2)
- TNFSF9 (TNF superfamily member 9)
